MP_INCREASED_TRIIODOTHYRONINE_LEVEL
Mus musculus, MSigDB 2026.2.Mm, Mammalian Phenotype Ontology

greater amount of a thyroid hormone that regulates growth and development, controls some metabolic processes and body temperature, and negatively regulates secretion of thyrotropin by the pituitary gland

Exact source: MP:0005474

Members (13):
- Agrp (agouti related neuropeptide)
- Ccdc6 (coiled-coil domain containing 6)
- Cpe (carboxypeptidase E)
- Dio1 (deiodinase, iodothyronine, type I)
- Dio3 (deiodinase, iodothyronine type III)
- Gpd2 (glycerol phosphate dehydrogenase 2, mitochondrial)
- Gt(ROSA)26Sor (gene trap ROSA 26, Philippe Soriano)
- Ncoa1 (nuclear receptor coactivator 1)
- Slc16a2 (solute carrier family 16 (monocarboxylic acid transporters), member 2)
- Thra (thyroid hormone receptor alpha)
- Thrb (thyroid hormone receptor beta)
- Ucp1 (uncoupling protein 1 (mitochondrial, proton carrier))
- Vipr2 (vasoactive intestinal peptide receptor 2)
